Organism: Rattus norvegicus
Source: Gene Ontology annotations
Aspect: biological process
Evidence codes: IBA biological aspect of ancestor; IDA direct assay; IEA electronic annotation; IMP mutant phenotype; ISO sequence orthology

Genes annotated directly (13):
- Ppp1ca (protein phosphatase 1 catalytic subunit alpha): involved in, IDA PMID:7720853
- Ppp1cb (protein phosphatase 1 catalytic subunit beta): involved in, IDA PMID:7720853
- Ppp1r3d (protein phosphatase 1, regulatory subunit 3D): involved in, IDA PMID:11716774; IBA
- Akt1 (AKT serine/threonine kinase 1): involved in, ISO
- Inpp5k (inositol polyphosphate-5-phosphatase K): involved in, IEA; ISO
- Ppp1r3a (protein phosphatase 1, regulatory subunit 3A): involved in, IBA
- Ppp1r3b (protein phosphatase 1, regulatory subunit 3B): involved in, IDA PMID:11716774; IDA PMID:7720853; IBA; IEA
- Ppp1r3e (protein phosphatase 1, regulatory subunit 3E): involved in, IDA PMID:15752363; IBA
- Ppp1r3f (protein phosphatase 1 regulatory subunit 3F): acts upstream of or within, ISO | involved in, IBA
- Insr (insulin receptor): involved in, IEA
- Khk (ketohexokinase): acts upstream of or within, ISO | involved in, IBA
- Mtor (mechanistic target of rapamycin kinase): involved in, IDA PMID:17142137; IMP PMID:17142137
- Ppp1r3c (protein phosphatase 1, regulatory subunit 3C): involved in, IDA PMID:11716774; IBA; IEA

Further genes annotated to more specific terms (28):
Akt2 C1qtnf2 Cd36 Cd36l1 Dyrk2 Enpp1 Epm2aip1 Esrrb Gck Gfpt1 Grb10 Gsk3b Igf1 Igf2 Ins2 Irs1 Irs2 LOC120093063 LOC134486712 Mir1 Mir15b Mir195 Mir1a-1 Pask Ppp1r3g
Prkag3 Pth Sorbs1

GO term: regulation of glycogen biosynthetic process
Any process that modulates the frequency, rate or extent of the chemical reactions and pathways resulting in the formation of glycogen.
Identifier: GO:0005979
Synonyms: regulation of glycogen anabolism; regulation of glycogen biosynthesis; regulation of glycogen formation; regulation of glycogen synthesis
Parent terms: is a regulation of glucan biosynthetic process; is a regulation of glycogen metabolic process
Regulates: regulates glycogen biosynthetic process
Child terms with annotated genes: negative regulation of glycogen biosynthetic process (13); positive regulation of glycogen biosynthetic process (22)
